# BMP2K (BMP2 inducible kinase)

Organism: Homo sapiens
Source: KEA3, STRING library
Content: functional partners from STRING

Associated proteins (853):
ASB14, IP6K1, LINS1, BARD1, GFPT1, LPIN1, CAP1, EVPL, DYTN, DPY19L2, SETD5, LIG4, MYO3B, NEK9, STEAP1, AP4M1, NFASC, MORC1, PPP1CB, AP1S2, SHANK1, NKPD1, FMO6P, RNF112, SAP30BP,
DCLK1, SH3KBP1, FKBP2, DGKG, ANKRD50, ASB15, PDE10A, MX2, FBXL15, SAC3D1, DST, CSNK1G1, DYRK3, SLC25A26, FCHO2, SLC24A1, SFXN4, FNBP1L, NEURL1B, UNC45A, CDK12, DNAJC13, SIRT6, MCM3AP, CPTP,
CNMD, MAMLD1, SLC2A6, MBP, PRKAR2B, RAB11FIP5, FAM76A, MYH15, TOM1L1, PRKAR1B, PPIAL4D, WDR38, SEC16A, DENND1B, CLTB, EHBP1L1, SNAP91, ACTN1, CNTN3, COASY, COTL1, MARK1, SIRT4, FBXO10, ESPN,
STT3B, HSPA9, CSNK1A1, NEIL3, OR1G1, CARTPT, ANKRD20A2P, FBXL4, ANKS4B, PLS3, DDX4, TOGARAM2, ITSN1, CEP70, PLS1, TEPSIN, PRKAR1A, DNM2, WDR59, CD226, DDI1, C10orf88, CAP2, APEX1, ANKRD1,
RUNX2, ANKRD18A, TESK2, CD22, PHF13, MYO7A, ETNK1, NFKBIE, BMP3, DRP2, PPIAL4G, TGM5, OR3A2, DGKA, MYLK2, BAG3, TBL1XR1, CLK1, PPP3CA, GTF2I, PRR11, KMT5A, ACTR2, IP6K2, CCDC144A,
MYO7B, ASRGL1, MYO18B, ASZ1, NCOR2, ADCY8, EPS15L1, NCAPH, CYP20A1, APEX2, SUPT5H, NIPA1, ASB8, PCLO, ANKRD2, SYNE2, LCP1, TK2, ESPNL, PRKACB, DDR1, GAS2L3, ANKRD52, ITGAL, HIP1,
CLINT1, DYRK4, SEC24D, ASB5, TNFAIP2, OPA3, DPY19L3, DDI2, DPY19L4, DAAM2, VPS35, TANC1, CSRNP2, ACTR3C, MYO1D, FMO4, INTU, BRD4, ALPK3, SYNJ2, CD96, PPP1R1C, MCM5, ASPM, EGFR,
KDSR, DAAM1, PHF20, PPIF, ASB6, CCNL1, ADCY7, ETNK2, NIPAL1, BTBD6, CNPPD1, TRIP12, NCR3, DYRK1A, NHP2, BLOC1S1, SIRT2, ENAM, TFRC, CLMN, ANKRD17, GAS7, HMSD, ANKHD1, USP39,
CLTC, JMJD1C, ORC2, N4BP1, EXT2, ARHGAP27, UBE2K, FBXL7, ADCY2, SLC9C2, KIR2DL1, ASB12, POTEF, NCKAP5L, TRMT112, DAPK3, FRYL, ASB18, ADGRE2, PLEKHA7, EVPLL, FANCM, TOMM5, GUCY1B1, ANKRD22,
TNRC6C, EHBP1, ASF1A, TNFSF13, AOC2, SPOP, PSMB1, ID2, DGKQ, CLHC1, ANKRD30A, PRKAR2A, CNTN2, BAALC, MAEA, AGK, PPIAL4F, KDM2A, COL4A1, BSN, NOTCH2, CAND1, CYP24A1, AP2A2, SPTBN2,
GAS2L1, UBXN7, KIR3DL1, HMGCLL1, AHCTF1, EML3, CUL3, NMRK2, FBXO39, REPS1, WDR48, PPEF2, MYH7B, AP4E1, AP1S3, WIPF1, MYO3A, ASB13, TAOK1, ANKRD42, NFKBIZ, MYO5C, POTEI, CD19, IL38,
AMPH, CAPS, MYH7, ANTXR2, MRPS14, ACAN, RIPK4, NSFL1C, DICER1, ADGRE5, ASB3, GAS2L2, ACTG2, PBXIP1, ZNRF3, MRPL30, SH3YL1, PROM1, PPL, CPAP, PHF23, NEURL1, PRKX, REPS2, ACTA2,
DPY19L1, MYO1H, MYO9A, ANKRD16, SIRT5, GPR15, BCO2, SMAP1, NUMBL, CDK13, DBR1, FGF16, RPS24, CSNK1D, PEX7, AMN1, CDKN2B, DBN1, FBXL14, ACRBP, CHL1, PYGM, LIG3, TIPE1, LIG1,
NFKB2, ANKRD62, HIBADH, FCHO1, DNPEP, BCAP29, COL1A1, SLC2A12, CLTCL1, SIRT1, KDM5B, BGLAP, SIRT3, FBXO11, EFHB, CD33, EPN3, MIB2, FGF22, CNNM1, RFXANK, UBB, PPP3CC, FCGR3A, MYO16,
NRIP2, COPB1, EPCAM, FBLN2, SLC2A10, TNFAIP3, RALBP1, PPP3CB, FMO3, DENND4C, PKN2, ANKRD30B, PRKAA1, TNRC6A, LRATD2, PPP6R1, MYO5B, GEMIN8, TEP1, DSTN, GFPT2, CNN3, ACTR3, PPP1CC, PTGES3L,
SEC24C, GK5, MON2, ANKRD45, ULBP2, PRKCE, PYGB, ANKRD9, TOPAZ1, HLA-C, CNTN6, UNC45B, SGIP1, PLEKHH3, SLC25A41, NRCAM, DSP, ADAM17, AP2A1, CDKN2D, NECTIN2, FNBP1, IL12RB2, SPTBN1, HSPH1,
PI4K2B, IPMK, EPN1, ARFGEF2, PCGF5, NFKBIA, SNX30, MYH10, RASIP1, ANKRD36C, MPHOSPH8, ANKRD30BL, RIMS3, TOGARAM1, TAGLN, HIPK3, MYH13, TP53BP1, MAPK8IP2, AP3B1, DNAJC25, MAF1, MYO19, DROSHA, NCOR1,
HSPA5, HIP1R, DGKE, CNTN5, CPNE3, KLRC1, NMRK1, PICALM, ILK, DNM3, IFT54, SNX6, ACTG1, ANKRD54, DGKB, SUCO, CSNK1G3, CKAP5, POC1B, SLC2A8, ACTB, P4HA1, TONSL, MFN1, ANKS3,
AP3D1, CFL2, SPTBN4, GAPVD1, PPP1CA, ASB4, BUB3, DYRK1B, UBQLN1, QRSL1, ASB2, IL18, AP2S1, MAST1, P4HA2, SPP1, PI4KB, TPK1, RNF40, PPA1, MYH4, STAT5A, GTSE1, GATB, ACO2,
HIPK2, FURIN, MYH8, AP1B1, ACTN3, STK16, UBQLN4, NIPA2, P4HA3, TRARG1, GAS2, ANKRD18B, FUOM, CDC50A, WASL, DOK5, SNX4, TSC2, CNTN1, AP3B2, MAP3K4, CSF3R, ADAP1, L1CAM, HINFP,
STAT6, TRAPPC8, STAMBPL1, FHDC1, ACTR3B, ARPC5, SPAG6, SIRT7, ANKRD39, PTPRM, PI4K2A, HEMK2, DNM1, PPIAL4A, A1BG-AS1, BMP2, ENTHD1, KIR2DL3, LPIN3, MIB1, DNM1L, MYO1E, NFKBID, NUDT12, AP3S2,
RNF20, TOB2, YWHAH, PFDN2, TNRC6B, ADCY6, ASB1, FBXL22, ADAP2, BBS10, PRKAG1, NCAM1, RUNDC3A, GBA2, NFKB1, ACTA1, RRM1, DDIT4, FBXL9P, FMO5, RIMS2, ILDR1, ANKRD66, PLEC, MFN2,
FBLN1, CCNL2, KLRD1, RHOJ, HSPA4L, DBNL, IL3RA, INF2, SLF1, RFK, FBXL19, SH3PXD2B, FMO2, ANTXR1, DOLK, DYRK2, USH2A, SMAP2, IP6K3, EPHB2, DCK, FBXL12, WDR17, CLTA, CDKN2A,
NOTCH1, DAPK1, SHANK2, TSLIG3A, PDGFRL, CLK4, FMN2, FMNL1, AP2B1, NECTIN1, WDFY1, APBA1, LIMS1, SIK2, SERPINB6, P4HTM, PRKAG2, FBXL17, EPPK1, CSNK1E, FCGR3B, MYO18A, PRKACG, HSPA4, GAK,
NECAP1, TMBIM1, MYO6, SP7, ANKRD37, AP4S1, ANKFY1, AP3S1, FBXO36, KLRK1, EPS15, MYH6, SOD2, SNW1, UQCRFS1, ANKRD23, COL7A1, AKR1C1, FABP4, SLC5A5, ACO1, DHX16, INVS, UHMK1, TTC7A,
POTEJ, TPP2, CNNM4, NIPAL3, SYNE1, MYH2, KDM2B, WDFY4, FLNA, SERPINB1, ANKRD20A4P, IREB2, PHF20L1, ADCY4, BUD23, PPIA, HIPK1, PRKACA, RPGR, MX1, BIN2, MYO9B, VDR, MYO10, TMBIM4,
WDFY3, OPA1, ANKRD20A1, STK17A, SPOPL, PFDN6, FBXL3, ANKRD36, PRKCQ, APBA2, ANKRD10, AP4B1, UBBP4, SEPTIN8, NCR3LG1, ABL1, PRKAB1, FBXL16, TP53RK, MYH1, ADCY10, UTRN, ANKRD27, UBC, ASB10,
PALLD, MYO5A, CSNK1G2, AP1G1, MYO1G, STT3A, KIDINS220, ANKRD6, ACOD1, EPN2, NAB2, FBXL6, PKN3, RIMS1, BAP1, AP1S1, GREM1, ANKRD55, ADCY1, EGF, ABCG2, POLR2A, CDKN2C, GUCY1A2, ACTN2,
CNNM3, ASB9, ALPL, MYO1B, CAPS2, SYNRG, HDAC11, RIMS4, LIMA1, CYFIP2, CNTN4, COL4A5, TNFRSF8, IL15, RP1, DMD, NIPAL4, ANKRD20A3P, IL5RA, AFF4, IL1RAPL2, TLDC2, CAPSL, PRKCH, TRIP10,
NCR2, RAD54L, ASB11, BIN1, NIPAL2, JAK1, KMT2E, AP2M1, SLC2A13, TMEM94, TAOK2, MAP3K9, GPD2, PPA2, ANKRA2, ITSN2, ANKRD44, ACVR1, ACTN4, CNN1, MYH14, MYO1F, ADCY3, CFL1, NOL9,
MTIF2, TBL1X, PHKG2, LAMTOR3, FN3K, PASK, DNAJC21, TOPBP1, ARFGEF1, CNNM2, PIAS4, CDK2, ANKRD36B, AHSG, PRKCD, POTEE, LPIN2, PRKAA2, ABCC11, RNASEL, FBXL13, MYO1C, UCHL5, FKBP15, RADIL,
SSH1, C2orf15, ANKRD63, DUSP2, TGFBR2, SLC35B4, RAD54B, MYH11, ADAM10, SNCAIP, GRID2IP, ANKRD29, CSNK1A1L, RANBP2, INTS4, PRKAG3, MYNN, PRKAB2, GUCY1A1, KLRC2, CD46, ANKRD28, IL20RA, WDFY2, IL2,
BCL3, PAQR3, USH1G, MACF1, CYFIP1, ECPAS, STAMBP, C8orf44, PKN1, NRIP3, TANC2, HSPD1, MYO1A, ASB16, VWA1, IQCB1, AP1G2, RPIA, SNX3, ADCY5, EPHA8, KLHL12, WAS, ANKS6, ARNT2,
ANKRD7, MYH3, MYO15A, MYBPC1, BIN3, CNBD2, PYGL, FMN1, PCNA, SLC30A1, ARHGEF2, ACTC1, NFKBIB, MYH9, NUMB, BMPER, CCT5, SYNJ1, ID3, TMEM64, PSMA1, TCF21, ETFDH, RBP7, LAMP1,
RABGEF1, FANK1, TMEM39B
